Organism: Homo sapiens
Source: miEAA, NPInter mature

microRNAs (28):
hsa-miR-545-3p, hsa-miR-144-3p, hsa-miR-4275, hsa-miR-513b-5p, hsa-miR-133b, hsa-miR-513a-3p, hsa-miR-599, hsa-miR-4253, hsa-miR-616-3p, hsa-miR-375-3p, hsa-miR-1972, hsa-miR-183-3p, hsa-miR-2116-3p, hsa-miR-15b-5p, hsa-miR-101-3p, hsa-miR-192-3p, hsa-miR-340-3p, hsa-miR-607, hsa-miR-155-3p, hsa-miR-944, hsa-miR-27a-3p, hsa-miR-7-2-3p, hsa-miR-27b-3p, hsa-miR-124-3p, hsa-miR-125b-2-3p,
hsa-miR-588, hsa-miR-579-3p, hsa-miR-3074-3p

microRNA set: MYCBP2
